Set: chronic lymphatic leukemia
Species: Homo sapiens
Database: Harmonizome dataset GWASdb SNP-Phenotype Associations
Description: A lymphoblastic leukemia characterized by over production of B-cells and their accumulation in bone marrow and blood. (Human Disease Ontology, DOID_1040)
Link: http://jjwanglab.org/gwasdb/gwasdb2/gwasdb2/go_trait/HP:0005550
Set type: phenotype
Association: gene-phenotype associations by manual GWAS curation
Measurement: genetic association by data aggregation from genome-wide association and other genetic association studies

Genes (19):
SP140 IRF4 ACOXL IRF8 BAK1 FAS BCL2 LEF1 FARP2 CASP8 PRKD2 C11orf21 QPCT PPIL3 HLA-DQA1 TERT HDLBP CCDC170 CPEB1
